Organism: Candida dubliniensis CD36
Source: Gene Ontology annotations
Aspect: biological process
Evidence codes: IEA electronic annotation

Genes annotated directly: acts upstream of or within, IEA (4):
CD36_02250 ERD1 CD36_11710 CD36_50120

GO term: retrograde vesicle-mediated transport, Golgi to endoplasmic reticulum
The directed movement of substances from the Golgi back to the endoplasmic reticulum, mediated by vesicles bearing specific protein coats such as COPI or COG.
Identifier: GO:0006890
Synonyms: cis-Golgi to rough endoplasmic reticulum transport; cis-Golgi to rough endoplasmic reticulum vesicle-mediated transport; cis-Golgi to rough ER transport; cis-Golgi to rough ER vesicle-mediated transport; retrograde (Golgi to ER) transport; retrograde transport, Golgi to endoplasmic reticulum
Parent terms: is a Golgi vesicle transport
